GO term: glucosamine 6-phosphate N-acetyltransferase activity
Species: Gallus gallus
Database: Gene Ontology annotations
Description: Catalysis of the reaction: D-glucosamine 6-phosphate + acetyl-CoA = N-acetyl-D-glucosamine 6-phosphate + CoA + H+.
Identifier: GO:0004343
Synonyms: glucosamine-phosphate N-acetyltransferase activity
Parent terms: is a N-acetyltransferase activity
Aspect: molecular function
Evidence codes: IBA biological aspect of ancestor; IEA electronic annotation

Genes annotated directly (1):
- GNPNAT1 (glucosamine-phosphate N-acetyltransferase 1): enables, IEA; IBA
